NONHSAG013605
Homo sapiens, miEAA, NPInter mature

microRNAs (5):
hsa-miR-218-1-3p hsa-miR-224-5p hsa-miR-376a-3p hsa-miR-376b-3p hsa-miR-520f-3p
